GO term: (3S)-3-hydroxyacyl-CoA dehydrogenase (NAD+) activity
Species: Bos taurus
Database: Gene Ontology annotations
Description: Catalysis of the reaction: a (3S)-3-hydroxyacyl-CoA + NAD+ = a 3-oxoacyl-CoA + NADH + H+.
Identifier: GO:0003857
Parent terms: is a oxidoreductase activity, acting on the CH-OH group of donors, NAD or NADP as acceptor
Child terms with annotated genes: long-chain (3S)-3-hydroxyacyl-CoA dehydrogenase (NAD+) activity (3)
Aspect: molecular function
Evidence codes: IBA biological aspect of ancestor; IEA electronic annotation; ISS sequence or structural similarity

Genes annotated directly (6):
- A0A3Q1LS03: enables, IEA; IBA
- EHHADH (enoyl-CoA hydratase and 3-hydroxyacyl CoA dehydrogenase): enables, IEA
- HADH (hydroxyacyl-CoA dehydrogenase): enables, IEA; IBA
- HADHA (hydroxyacyl-CoA dehydrogenase trifunctional multienzyme complex subunit alpha): enables, IEA
- HSD17B10 (hydroxysteroid 17-beta dehydrogenase 10): enables, IEA; ISS
- HSD17B4 (hydroxysteroid 17-beta dehydrogenase 4): enables, IEA
